GO term: adenosine transport
Species: Mus musculus
Database: Gene Ontology annotations
Description: The directed movement of adenosine, adenine riboside, into, out of or within a cell, or between cells, by means of some agent such as a transporter or pore.
Identifier: GO:0032238
Parent terms: is a nucleoside transport
Aspect: biological process
Evidence codes: IDA direct assay; IEA electronic annotation; IGI genetic interaction; IMP mutant phenotype; ISO sequence orthology; ISS sequence or structural similarity

Genes annotated directly (6):
- Slc28a2b (solute carrier family 28 member 2b): involved in, ISO
- Slc29a3 (solute carrier family 29 (nucleoside transporters), member 3): involved in, IMP PMID:22174130; ISS; IEA; ISO
- Slc28a2 (solute carrier family 28 (sodium-coupled nucleoside transporter), member 2): involved in, ISO
- Slc29a1 (solute carrier family 29 (nucleoside transporters), member 1): involved in, IMP (occurs in striatum; has target start location external side of plasma membrane; has target end location cytoplasmic side of plasma membrane) PMID:28069792; ISS; IEA; ISO
- Slc29a2 (solute carrier family 29 (nucleoside transporters), member 2): involved in, IGI with Slc29a1 (occurs in striatum; has target start location external side of plasma membrane; has target end location cytoplasmic side of plasma membrane) PMID:28069792; ISS; ISO; IEA
- Slc29a4 (solute carrier family 29 (nucleoside transporters), member 4): involved in, IDA PMID:16873718; IEA; ISO
